Set: Abnormal Spatial Reference Memory MP:0008414
Species: Mus musculus
Database: Enrichr library MGI Mammalian Phenotype Level 4 2024
Set type: genes associated with a phenotype
Resource: http://www.informatics.jax.org/

Genes (60):
Hfe Apmap Kcnh3 Ksr1 Ctnnb1 Slc6a8 Slc9a5 Trim67 Prickle1 Lrp8 Apoe Carf Adap1 Ythdf1 Gria4 Eif2ak4 Cttnbp2 Zfp804a Cadps2 Arsk Apod Cplx2 Nlgn1 Supt16 Shank3
Src Slc9a6 Dnmt1 Cpeb3 Clstn2 Frmd5 Hnrnph2 Coq8a Lepr Pdxp Fgf13 Gabra1 Nexmif Tafa2 App Gabrg2 Hprt1 Hdac6 Uhrf2 Shank1 Gripap1 Atp9a Kcnj11 Phf8 Arc
Ecrg4 Otc Sp4 Gsk3b Akt3 Bace1 Srr Gatad2b Mbnl2 Xpo4
